DG(20:2(11Z,14Z)/18:1(11Z)/0:0)
Homo sapiens, Harmonizome dataset HMDB Metabolites of Enzymes

Link: http://www.hmdb.ca/metabolites/HMDB07420
Set type: metabolite
Association: protein-metabolite associations by manual literature curation
Measurement: association by literature curation

Genes (120):
- AGK (acylglycerol kinase)
- AKAP13 (A-kinase anchoring protein 13)
- ARAF (A-Raf proto-oncogene, serine/threonine kinase)
- ARHGAP29 (Rho GTPase activating protein 29)
- ARHGAP45 (Rho GTPase activating protein 45)
- ARHGEF2 (Rho/Rac guanine nucleotide exchange factor 2)
- ARHGEF28 (Rho guanine nucleotide exchange factor 28)
- AWAT1 (acyl-CoA wax alcohol acyltransferase 1)
- AWAT2 (acyl-CoA wax alcohol acyltransferase 2)
- BRAF (B-Raf proto-oncogene, serine/threonine kinase)
- CDC42BPA (CDC42 binding protein kinase alpha)
- CDC42BPB (CDC42 binding protein kinase beta)
- CDC42BPG (CDC42 binding protein kinase gamma)
- CDIPT (CDP-diacylglycerol--inositol 3-phosphatidyltransferase)
- CDS1 (CDP-diacylglycerol synthase 1)
- CDS2 (CDP-diacylglycerol synthase 2)
- CEL (carboxyl ester lipase)
- CHN1 (chimerin 1)
- CHN2 (chimerin 2)
- CHPT1 (choline phosphotransferase 1)
- CIT (citron rho-interacting serine/threonine kinase)
- DAGLA (diacylglycerol lipase alpha)
- DAGLB (diacylglycerol lipase beta)
- DEF8 (differentially expressed in FDCP 8 homolog)
- DGAT1 (diacylglycerol O-acyltransferase 1)
- DGAT2 (diacylglycerol O-acyltransferase 2)
- DGAT2L6 (diacylglycerol O-acyltransferase 2 like 6)
- DGKA (diacylglycerol kinase alpha)
- DGKB (diacylglycerol kinase beta)
- DGKD (diacylglycerol kinase delta)
- DGKE (diacylglycerol kinase epsilon)
- DGKG (diacylglycerol kinase gamma)
- DGKH (diacylglycerol kinase eta)
- DGKI (diacylglycerol kinase iota)
- DGKK (diacylglycerol kinase kappa)
- DGKQ (diacylglycerol kinase theta)
- DGKZ (diacylglycerol kinase zeta)
- GAL3ST1 (galactose-3-O-sulfotransferase 1)
- GMIP (GEM interacting protein)
- KSR1 (kinase suppressor of ras 1)
- KSR2 (kinase suppressor of ras 2)
- LIPC (lipase C, hepatic type)
- LIPE (lipase E, hormone sensitive type)
- LIPF (lipase F, gastric type)
- LIPG (lipase G, endothelial type)
- LPL (lipoprotein lipase)
- MOGAT1 (monoacylglycerol O-acyltransferase 1)
- MOGAT2 (monoacylglycerol O-acyltransferase 2)
- MOGAT3 (monoacylglycerol O-acyltransferase 3)
- MYO9A (myosin IXA)
- MYO9B (myosin IXB)
- PCYT1A (phosphate cytidylyltransferase 1A, choline)
- PDZD8 (PDZ domain containing 8)
- PGS1 (phosphatidylglycerophosphate synthase 1)
- PITPNM1 (phosphatidylinositol transfer protein membrane associated 1)
- PLCB1 (phospholipase C beta 1)
- PLCB2 (phospholipase C beta 2)
- PLCB3 (phospholipase C beta 3)
- PLCB4 (phospholipase C beta 4)
- PLCD1 (phospholipase C delta 1)
- PLCD3 (phospholipase C delta 3)
- PLCD4 (phospholipase C delta 4)
- PLCE1 (phospholipase C epsilon 1)
- PLCG1 (phospholipase C gamma 1)
- PLCG2 (phospholipase C gamma 2)
- PLCH1 (phospholipase C eta 1)
- PLCH2 (phospholipase C eta 2)
- PLCZ1 (phospholipase C zeta 1)
- PLEKHM1 (pleckstrin homology and RUN domain containing M1)
- PLEKHM1P1 (pleckstrin homology and RUN domain containing M1 pseudogene 1)
- PLEKHM3 (pleckstrin homology domain containing M3)
- PLPP1 (phospholipid phosphatase 1)
- PLPP2 (phospholipid phosphatase 2)
- PLPP3 (phospholipid phosphatase 3)
- PNLIP (pancreatic lipase)
- PNLIPRP1 (pancreatic lipase related protein 1)
- PNLIPRP2 (pancreatic lipase related protein 2 (gene/pseudogene))
- PNLIPRP3 (pancreatic lipase related protein 3)
- PNPLA2 (patatin like domain 2, triacylglycerol lipase)
- PNPLA3 (patatin like domain 3, 1-acylglycerol-3-phosphate O-acyltransferase)
- PNPLA4 (patatin like domain 4, phospholipase and triacylglycerol lipase)
- PRKCA (protein kinase C alpha)
- PRKCB (protein kinase C beta)
- PRKCD (protein kinase C delta)
- PRKCE (protein kinase C epsilon)
- PRKCG (protein kinase C gamma)
- PRKCH (protein kinase C eta)
- PRKCI (protein kinase C iota)
- PRKCQ (protein kinase C theta)
- PRKCZ (protein kinase C zeta)
- PRKD1 (protein kinase D1)
- PRKD2 (protein kinase D2)
- PRKD3 (protein kinase D3)
- RACGAP1 (Rac GTPase activating protein 1)
- RAF1 (Raf-1 proto-oncogene, serine/threonine kinase)
- RAPGEF2 (Rap guanine nucleotide exchange factor 2)
- RASGRP1 (RAS guanyl releasing protein 1)
- RASGRP2 (RAS guanyl releasing protein 2)
- RASGRP3 (RAS guanyl releasing protein 3)
- RASGRP4 (RAS guanyl releasing protein 4)
- RASSF1 (Ras association domain family member 1)
- RASSF5 (Ras association domain family member 5)
- ROCK1 (Rho associated coiled-coil containing protein kinase 1)
- ROCK2 (Rho associated coiled-coil containing protein kinase 2)
- SGMS1 (sphingomyelin synthase 1)
- SGMS2 (sphingomyelin synthase 2)
- SNTG1 (syntrophin gamma 1)
- STAC (SH3 and cysteine rich domain)
- STAC2 (SH3 and cysteine rich domain 2)
- STAC3 (SH3 and cysteine rich domain 3)
- TNS2 (tensin 2)
- TRPC3 (transient receptor potential cation channel subfamily C member 3)
- TRPC6 (transient receptor potential cation channel subfamily C member 6)
- TRPC7 (transient receptor potential cation channel subfamily C member 7)
- UNC13A (unc-13 homolog A)
- UNC13B (unc-13 homolog B)
- UNC13C (unc-13 homolog C)
- VAV1 (vav guanine nucleotide exchange factor 1)
- VAV2 (vav guanine nucleotide exchange factor 2)
- VAV3 (vav guanine nucleotide exchange factor 3)
